# mitotic spindle midzone assembly

Organism: Homo sapiens
Source: Harmonizome dataset GO Biological Process Annotations 2025
Set type: biological process
Association: gene-biological process associations from curated gene annotations
Measurement: association by literature curation

The cell cycle process, occurring during anaphase, in which the aggregation, arrangement and bonding together of a set of components forms the spindle midzone. (Gene Ontology, GO_0051256)

Genes (11):
AURKC, MAP10, PRC1, RACGAP1, KIF23, KIF4B, INCENP, CDCA8, AURKB, BIRC5, KIF4A

Link: http://amigo.geneontology.org/amigo/term/GO:0051256
